# oncoprotein

Organism: Homo sapiens
Source: Harmonizome dataset GeneRIF Biological Term Annotations
Set type: biological term
Association: gene-biological term associations from literature-supported statements describing functions of genes
Measurement: association by literature curation

Genes (180):
AKTIP, HRAS, RXRA, PTP4A3, TCF7L2, AICDA, GOLPH3, KLF10, BMI1, PKM, CRYAB, MYC, ERBB2, MAF, MECOM, BAX, IGF1, BIRC3, CREB1, EWSR1, ESR1, KCNIP3, ETV6, MRE11, ZNF268,
TWIST1, ASH2L, RELA, RB1, TADA3, GLI1, CDKN1A, KMT2A, CBLL1, ID2, KDM4A, CEACAM6, BCL3, KAT2B, BACH2, DDIT3, PTTG1, ZNF217, FOS, PRAME, DEK, RET, SOX2, KAT5, TERT,
MCTS1, CD69, CDKN1B, PARK7, UBR4, TBP, MIR30D, SRSF1, THRA, SMAD2, KIT, FANCD2, FEM1B, SLC5A1, MALT1, SQSTM1, PDGFRB, ANP32B, RNF4, TP53, CIP2A, PLAGL2, KSR1, MYCN, FAS,
PTMA, RELB, CTNNBIP1, NTRK1, MAP3K8, FUBP1, MIR520B, RUNX3, JUN, PTGS2, KPNB1, RUNX1, TCL1A, CDKN2A, ABL1, VEGFA, IL18BP, PRKDC, LIN28B, TRAF6, ERG, TGFB1, NFKB1, BRCA2, EBNA1BP2,
LAPTM4B, MET, ZMYND11, NPM1, RARA, SSBP2, FBXW7, UBE3A, ID1, KSR2, HRK, IKBKG, FLI1, GSTP1, CTNND2, LETMD1, HMGA2, BCR, CRTC1, DAXX, MIR146A, FLT3, NFKB2, MAT2A, TNPO1,
CUL2, CCNE1, BCL2, CRTC2, CROCC, ANP32A, RECK, SMAD7, KRAS, LMO4, PML, F3, SPAG9, SET, PSMD10, YAP1, SOD2, STMN1, FUS, MAP3K14, LCN2, ALK, PLAG1, BCL2L12, SRSF6,
CDC73, PTPN13, MUC1, BIRC5, CHUK, ARRB2, NSD2, LAMTOR5, PRMT5, E2F1, ALKBH2, CXCR4, PIN1, CCND1, MAML2, SKI, SP1, JAK2, SCRIB, FGF8, AFDN, IL13, GATA2, MDM2, MCL1,
CCL20, MDC1, CCNY, PGR, BRAF
